microRNA set: PCSK9-LDLR complex (GO:1990666)
Species: Homo sapiens
Database: miEAA, GO Annotations indirect mature

microRNAs (217):
hsa-miR-3155a, hsa-miR-6782-5p, hsa-miR-181b-5p, hsa-let-7b-5p, hsa-miR-1915-3p, hsa-miR-6765-3p, hsa-miR-19b-3p, hsa-miR-548aw, hsa-miR-8089, hsa-miR-215-5p, hsa-miR-6873-5p, hsa-miR-548x-5p, hsa-miR-301b-3p, hsa-miR-548d-3p, hsa-miR-381-3p, hsa-miR-1182, hsa-miR-527, hsa-miR-520g-3p, hsa-miR-3976, hsa-miR-19a-3p, hsa-miR-299-5p, hsa-miR-130b-3p, hsa-miR-300, hsa-miR-1229-5p, hsa-miR-6845-3p,
hsa-miR-4284, hsa-miR-1277-5p, hsa-miR-2392, hsa-miR-6875-5p, hsa-miR-548ac, hsa-miR-4795-5p, hsa-miR-3174, hsa-miR-20a-5p, hsa-miR-1185-2-3p, hsa-miR-30c-5p, hsa-miR-4708-3p, hsa-miR-519d-3p, hsa-miR-744-5p, hsa-miR-506-5p, hsa-miR-1283, hsa-miR-2277-3p, hsa-miR-26b-3p, hsa-miR-20b-5p, hsa-miR-593-3p, hsa-miR-548bb-3p, hsa-miR-518a-5p, hsa-miR-3617-5p, hsa-miR-6776-5p, hsa-miR-92b-3p, hsa-miR-8053,
hsa-miR-6895-3p, hsa-miR-3913-3p, hsa-miR-3605-5p, hsa-miR-6501-5p, hsa-miR-148a-3p, hsa-miR-4691-3p, hsa-let-7f-1-3p, hsa-miR-641, hsa-miR-1284, hsa-miR-410-3p, hsa-miR-3121-3p, hsa-miR-2276-3p, hsa-miR-520h, hsa-miR-6864-5p, hsa-miR-650, hsa-miR-511-3p, hsa-miR-548h-3p, hsa-miR-519a-3p, hsa-miR-6797-5p, hsa-miR-1185-1-3p, hsa-miR-6515-5p, hsa-miR-4539, hsa-miR-4700-5p, hsa-miR-6746-5p, hsa-miR-3681-3p,
hsa-miR-3666, hsa-miR-5094, hsa-miR-106a-5p, hsa-miR-744-3p, hsa-miR-216a-3p, hsa-miR-181c-5p, hsa-miR-377-3p, hsa-miR-124-3p, hsa-miR-6867-5p, hsa-miR-4423-5p, hsa-miR-140-5p, hsa-miR-484, hsa-miR-1295b-5p, hsa-miR-519c-3p, hsa-miR-4446-3p, hsa-miR-7-2-3p, hsa-miR-7106-5p, hsa-miR-1972, hsa-miR-4262, hsa-miR-519b-3p, hsa-miR-30b-5p, hsa-miR-1249-5p, hsa-miR-759, hsa-miR-4695-5p, hsa-miR-5688,
hsa-miR-6825-5p, hsa-miR-4666a-3p, hsa-miR-1247-3p, hsa-miR-454-3p, hsa-miR-802, hsa-miR-548f-5p, hsa-miR-17-5p, hsa-miR-7704, hsa-miR-223-5p, hsa-miR-6882-5p, hsa-miR-3175, hsa-miR-4681, hsa-miR-3612, hsa-let-7f-2-3p, hsa-miR-132-3p, hsa-miR-483-5p, hsa-miR-27a-3p, hsa-miR-548c-3p, hsa-miR-4802-5p, hsa-miR-4301, hsa-miR-524-5p, hsa-miR-526b-3p, hsa-miR-3613-3p, hsa-miR-5011-5p, hsa-miR-7845-5p,
hsa-miR-449b-3p, hsa-miR-4295, hsa-miR-548b-3p, hsa-miR-1912-3p, hsa-miR-6083, hsa-miR-92a-3p, hsa-miR-4442, hsa-miR-4286, hsa-miR-6771-5p, hsa-let-7a-3p, hsa-miR-6852-5p, hsa-miR-6760-3p, hsa-miR-30a-5p, hsa-miR-4721, hsa-miR-548aj-5p, hsa-miR-335-5p, hsa-miR-4638-5p, hsa-miR-6890-3p, hsa-miR-450b-5p, hsa-miR-98-3p, hsa-miR-3133, hsa-miR-1228-3p, hsa-miR-4717-5p, hsa-miR-130a-3p, hsa-miR-187-5p,
hsa-let-7b-3p, hsa-miR-1343-5p, hsa-miR-1304-3p, hsa-miR-4251, hsa-miR-1208, hsa-miR-5586-3p, hsa-miR-197-5p, hsa-miR-212-3p, hsa-miR-3942-3p, hsa-miR-6741-5p, hsa-miR-30e-5p, hsa-miR-181a-5p, hsa-miR-199a-5p, hsa-miR-192-5p, hsa-miR-27b-3p, hsa-miR-6716-5p, hsa-miR-148b-3p, hsa-miR-495-3p, hsa-miR-6761-5p, hsa-miR-548z, hsa-miR-6894-5p, hsa-miR-4668-3p, hsa-miR-367-5p, hsa-miR-149-5p, hsa-miR-6763-5p,
hsa-miR-1468-3p, hsa-miR-3155b, hsa-miR-500b-3p, hsa-miR-203b-3p, hsa-miR-6856-5p, hsa-miR-4656, hsa-miR-152-3p, hsa-miR-7-1-3p, hsa-miR-30d-5p, hsa-miR-193a-5p, hsa-miR-128-3p, hsa-miR-6741-3p, hsa-miR-4803, hsa-miR-6511b-5p, hsa-miR-765, hsa-miR-548g-5p, hsa-miR-7107-5p, hsa-miR-1307-3p, hsa-miR-6811-5p, hsa-miR-181d-5p, hsa-miR-205-3p, hsa-miR-520d-5p, hsa-miR-6758-5p, hsa-miR-7851-3p, hsa-miR-6764-5p,
hsa-miR-3126-5p, hsa-miR-605-5p, hsa-miR-4428, hsa-miR-3132, hsa-miR-301a-3p, hsa-miR-106b-5p, hsa-miR-1303, hsa-miR-93-5p, hsa-miR-4667-5p, hsa-miR-539-5p, hsa-miR-939-5p, hsa-miR-6818-3p, hsa-miR-190a-3p, hsa-miR-6742-3p, hsa-miR-4786-5p, hsa-miR-4709-5p, hsa-miR-3150a-3p
